Organism: Arabidopsis thaliana
Source: Gene Ontology annotations
Aspect: molecular function
Evidence codes: IBA biological aspect of ancestor; IDA direct assay; IEA electronic annotation; ISS sequence or structural similarity

Genes annotated directly (10):
- AT1G33750 (Terpenoid cyclases/Protein prenyltransferases superfamily protein): enables, IDA PMID:27933080; IEA
- AT1G66020 (Terpenoid cyclases/Protein prenyltransferases superfamily protein): enables, IDA PMID:27933080; IEA
- AT1G70080 (Terpenoid cyclases/Protein prenyltransferases superfamily protein): enables, IDA PMID:27933080; IEA
- AT3G29190 (Terpenoid cyclases/Protein prenyltransferases superfamily protein): enables, IDA PMID:40028701; IEA
- AT3G29410 (Terpenoid cyclases/Protein prenyltransferases superfamily protein): enables, IDA PMID:27933080; IEA
- AT3G32030 (Terpenoid cyclases/Protein prenyltransferases superfamily protein): enables, IDA PMID:27933080; IEA
- AT4G20230: enables, IDA PMID:27933080; IEA
- AT5G48110 (Terpenoid cyclases/Protein prenyltransferases superfamily protein): enables, IDA PMID:27933080; IEA
- TPS03: enables, IEA; ISS; IBA
- TPS10: enables, IEA; ISS; IBA

Genes annotated directly: enables, IEA (16):
TS1 AT1G48820 TPS12 AT3G14540 AT3G14490 TPS21 AT3G14520 AT5G44630 AT4G20200 TPS13 AT2G23230 AT4G20210 AT3G29110 AT2G37140 AT1G31950 AT1G48800

Genes annotated directly: enables, IEA; IBA (6):
AT3G25810 TPS14 TPS04 GA1 TPS-CIN GA2

GO term: terpene synthase activity
Catalysis of the formation of cyclic terpenes through the cyclization of linear terpenes (e.g. isopentenyl-PP, geranyl-PP, farnesyl-PP and geranylgeranyl-PP) containing varying numbers of isoprene units.
Identifier: GO:0010333
Parent terms: is a carbon-oxygen lyase activity, acting on phosphates
Child terms with annotated genes: ent-kaurene synthase activity (1); sesquiterpene synthase activity (4); (R)-limonene synthase activity (1); pinene synthase activity (1); myrcene synthase activity (4); (4S)-limonene synthase activity (1); sabinene synthase activity (1)
